# yheO-KO

Organism: Escherichia coli K-12
Source: iModulonDB, PRECISE 278
Method: independent component analysis of RNA-seq profiles; genes with weights of opposite sign move in opposite directions

Genes (16):
- yheO (DNA-binding transcriptional regulator YheO): weight +0.452
- ldhA (D-lactate dehydrogenase): weight -0.236
- yafC (DNA-binding transcriptional regulator YafC): weight -0.148
- mqo (malate:quinone oxidoreductase): weight -0.132
- tusD (sulfurtransferase complex subunit TusD): weight -0.129
- tusC (sulfurtransferase complex subunit TusC): weight -0.125
- decR (DNA-binding transcriptional activator DecR): weight -0.124
- pspG (phage shock protein G): weight +0.099
- hslJ (lipoprotein implicated in Novobiocin resistance): weight -0.098
- tnaA (tryptophanase): weight +0.097
- fliS (flagellar biosynthesis protein FliS): weight +0.096
- tusB (sulfurtransferase complex subunit TusB): weight -0.091
- mokB (putative regulatory protein MokB): weight +0.089
- yjbE (uncharacterized protein YjbE): weight +0.083
- yhfL (DUF4223 domain-containing lipoprotein YhfL): weight +0.080
- torI (prophage CPS-53 recombination directionality factor and response regulator inhibitor): weight +0.079

Function: Accounts for yheO knock-out
Category: Genomic Alterations
